Organism: Mus musculus
Source: miEAA, NPInter mature

microRNAs (2):
mmu-miR-145a-3p, mmu-miR-296-3p

microRNA set: Fubp1
